menin
Homo sapiens, Harmonizome dataset GeneRIF Biological Term Annotations

Set type: biological term
Association: gene-biological term associations from literature-supported statements describing functions of genes
Measurement: association by literature curation

Genes (35):
- AKT1 (AKT serine/threonine kinase 1)
- BMP2 (bone morphogenetic protein 2)
- CASP8 (caspase 8)
- CCKBR (cholecystokinin B receptor)
- GFAP (glial fibrillary acidic protein)
- GSK3B (glycogen synthase kinase 3 beta)
- INHBA (inhibin subunit beta A)
- JUND (JunD proto-oncogene, AP-1 transcription factor subunit)
- KMT2A (lysine methyltransferase 2A)
- KRAS (KRas proto-oncogene, GTPase)
- MEN1 (menin 1)
- MIR142 (microRNA 142)
- MIR24-1 (microRNA 24-1)
- MIR26A1 (microRNA 26a-1)
- MIR421 (microRNA 421)
- MIRLET7A1 (microRNA let-7a-1)
- MNX1 (motor neuron and pancreas homeobox 1)
- MYB (MYB proto-oncogene, transcription factor)
- MYC (MYC proto-oncogene, bHLH transcription factor)
- NUP98 (nucleoporin 98 and 96 precursor)
- POU1F1 (POU class 1 homeobox 1)
- PPARG (peroxisome proliferator activated receptor gamma)
- PRL (prolactin)
- PSIP1 (PC4 and SRSF1 interacting protein 1)
- PTN (pleiotrophin)
- RPA2 (replication protein A2)
- SIN3A (SIN3 transcription regulator family member A)
- SIRT1 (sirtuin 1)
- SMAD3 (SMAD family member 3)
- SNW1 (SNW domain containing 1)
- STUB1 (STIP1 homology and U-box containing protein 1)
- SUZ12 (SUZ12 polycomb repressive complex 2 subunit)
- TGFB1 (transforming growth factor beta 1)
- VIM (vimentin)
- YAP1 (Yes1 associated transcriptional regulator)
